Disease: Abnormality of the thorax
Species: Homo sapiens
Database: DisGeNET, all sources
UMLS: C4021797
Class: Anatomical Abnormality

Score 0.1 to 0.3 (40):
ACTA1, ABCC6, ARVCF, COL1A1, COL1A2, COMT, CTSK, CYP21A2, ERCC2, GJA1, GLE1, GP1BB, HBB, MMP2, NEB, NF1, NOTCH3, PDGFRB, ENPP1, MAP2K2, PTPN11, RIT1, RREB1, SFRP4, TBX1,
TPM3, HIRA, UFD1, VDR, WRN, SEC24C, KLHL41, EBP, KIF1B, SIN3A, SLC17A5, GNPTAB, KLHL40, JMJD1C, KCTD1
